# 2-methoxy-6-polyprenyl-1,4-benzoquinol methyltransferase activity

Organism: Homo sapiens
Source: Gene Ontology annotations
Aspect: molecular function
Evidence codes: IBA biological aspect of ancestor; IDA direct assay; IEA electronic annotation; NAS non-traceable author statement; TAS traceable author statement

Catalysis of the reaction: a 2-methoxy-6-all-trans-polyprenyl-1,4-benzoquinol + S-adenosyl-L-methionine = a 6-methoxy-3-methyl-2-all-trans-polyprenyl-1,4-benzoquinol + S-adenosyl-L-homocysteine + H+.

Genes annotated directly (1):
- COQ5 (coenzyme Q5, methyltransferase): enables, IDA PMID:25152161; IDA (has input 2-decaprenyl-6-methoxyhydroquinone; has output 2-decaprenyl-6-methoxy-3-methylhydroquinone; part of ubiquinone biosynthetic process) PMID:38425362; TAS; IEA; 1 more

Complexes and other annotated entities (1):
- CoQ biosynthetic complex: enables, NAS PMID:28927698

Identifier: GO:0008425
Synonyms: 2-polyprenyl-6-methoxy-1,4-benzoquinone methylase activity; 2-polyprenyl-6-methoxy-1,4-benzoquinone methyltransferase activity; coenzyme Q biosynthesis methyltransferase activity; coenzyme Q biosynthetic process methyltransferase activity
Parent terms: is a C-methyltransferase activity
